Organism: Homo sapiens
Source: ChEA3 tissue library, osteoblast
Content: genes co-expressed with the factor in samples of this tissue

Co-expressed genes (300):
GNRHR2, NANOG, CRX, REXO1L1P, AL353898.1, FGD2, CA5A, SLC4A5, CYSLTR1, IZUMO2, AL691477.1, VAV1, RP11-331G2.6, ASTN2, FCRL2, SPP2, RASEF, CFAP54, KLK10, TMPRSS3, KIF1C, CD300LG, CTD-2521M24.4, RP11-804M7.1, EPHA10,
AC156455.2, ELOCP33, KPNA5, GYG2P1, KLHL6, CFAP74, GOLGA6L2, HRG, RP11-308D16.2, USP17L27, USP17L28, USP17L29, USP17L30, SGSM1, USP17L22, CTB-88F18.2, MC2R, GPR142, CDC42BPG, PGA3, KCNJ5, CFAP97D1, NIFKP8, FAM231C, DNAH9,
HP, IGHV3OR16-13, RP11-748L13.2, PRND, SLC36A2, PADI6, NLRP12, PRSS40A, MGC2752, LILRA2, SRRM4, AC002486.2, AKIRIN2P1, IGKV1OR22-1, IPPKP1, PCSK5, ROCK1P1, AC009299.4, RP11-402K9.1, MTND4P8, ZAN, OR7E25P, VN2R3P, OTOP3, CD3D,
CH17-53B9.4, DUX4L17, RP11-69A21.2, ABC7-481722F1.1, AC004006.2, AC005626.3, AC007568.1, AC011233.2, AC068831.12, AC079776.6, AC104843.4, AC105443.2, AC113618.2, AC134915.1, AC144838.3, AF003529.2, AF146191.8, AFM, AL591704.9, AP000350.7, AP000648.6, APOBEC1, ACNATP, BMI1P1, BNIP3P31,
C1QBPP1, CABP2, CEACAM4, CH17-223I5.1, CHEK2P3, CT45A2, CT45A8, CTA-150C2.20, CTBP2P1, CTC-360J11.6, CTC-447K7.1, CTC-457E21.7, CTC-499B15.1, CTD-2017D15.1, CTD-2151A2.3, CTD-2267G17.2, CTD-2343P13.1, CTD-2355J17.2, CTHRC1P1, CUL4AP1, CYCSP44, DEFA4, DEFB121, DUX4L8, EIF5P2,
ELK2AP, ELL2P2, ELL2P3, FXYD6P2, GAPDHP26, MAS1LP2, GS1-164F24.1, GS1-388B5.6, GS1-466O4.2, GS1-594A7.5, GU182353.1, GZMOP, HBBP1, HIGD1AP15, HINT2P1, H2BC1, H2BC2P, HMGB1P15, HMGB1P32, HMGN2P21, HNRNPMP2, HOMER2P2, HSPA8P17, HSPE1P24, IGHEP1,
IGHV1-24, IGHV3-20, IGHV3-36, IGHV3-71, IGHV4-61, IGHV7-27, IGHVII-44-2, IGHVII-60-1, IGHVIII-2-1, IGKV1D-16, IGKV2-18, IGKV2-19, IGKV2-38, IGKV2OR2-2, IGKV2OR2-7, IGKV2OR2-7D, IGKV2OR2-8, IGKV3-31, IGKV3D-25, IGKV5-2, IGKV6D-41, IGLV2-11, IGLV3-13, IGLV3-30, IGLV3-31,
IGLV7-35, KLK12, KRT128P, KRT8P30, KRT8P37, KRTAP10-13P, KRTAP24-1, KRTAP5-14P, KRTAP6-3, KRTAP9-2, KSR1P1, LIPT1P1, LL22NC03-48A11.14, LY6G6F, LYZL4, MAGEB16, MARK2P13, MBD3L1, MTCO1P17, MTND2P23, NEFMP1, NIP7P1, NIPA2P2, NUP58P1, OBP2B,
OR10AK1P, OR10G2, OR10H4, OR13C8, OR13K1P, OR1D5, OR1S1, OR2B4P, OR2G1P, OR2H1, OR2H5P, OR3A4P, OR4A46P, OR4C1P, OR4K16P, OR51A9P, OR51F3P, OR52J1P, OR5AN1, OR5G4P, OR5M14P, OR5T2, OR6C3, OR6C6, OR6C68,
OR6P1, OR7G2, OR9G2P, OR9G3P, OR9I1, OR9K1P, OR9R1P, PABPC1P12, PCNAP4, PGBD4P6, PGLYRP3, PHOX2B, PIGCP2, PLA2G12AP2, POLR2LP1, PSMB7P1, RAB28P2, RAET1M, RD3L, RNASE12, RP1-106C24.1, RP1-127L4.10, RP1-13D10.5, RP1-232L24.5, RP1-253B10.2,
RP1-85D24.2, RP11-1082I11.2, RP11-118M12.2, RP11-1267H10.3, RP11-12D5.2, RP11-142C4.5, RP11-143N13.3, RP11-146P2.1, RP11-167P23.4, RP11-170L9.1, RP11-184C23.1, RP11-186O14.7, RP11-19N8.6, RP11-213N20.1, RP11-215H18.5, RP11-231E6.3, RP11-26H16.4, RP11-272G22.2, RP11-281B1.2, RP11-283C24.2, RP11-286H14.1, RP11-294C11.9, RP11-2P2.1, RP11-313H3.1, RP11-315O8.1,
RP11-321E2.12, RP11-323C15.1, RP11-332G1.1, RP11-339A11.1, RP11-348M3.6, RP11-351N4.4, RP11-352B15.5, RP11-358N4.6, RP11-362A1.2, RP11-374I15.1, RP11-388E23.4, RP11-399D15.1, RP11-417P24.1, RP11-419L9.1, RP11-419M24.2, RP11-424E7.6, RP11-432M8.7, RP11-434J24.3, RP11-455J15.1, RP11-468N14.09, RP11-471G13.5, RP11-496D1.2, RP11-511I11.2, RP11-51C14.1, RP11-51I5.1

Transcription factor: ZNF556 (zinc finger protein 556)
